microRNA set: SRPK2
Species: Homo sapiens
Database: miEAA, NPInter mature

microRNAs (65):
hsa-miR-630, hsa-miR-3161, hsa-miR-211-5p, hsa-miR-379-3p, hsa-miR-448, hsa-miR-374c-5p, hsa-miR-23b-3p, hsa-miR-26a-1-3p, hsa-miR-181a-2-3p, hsa-miR-374b-3p, hsa-miR-493-3p, hsa-miR-342-3p, hsa-miR-1-3p, hsa-miR-449b-3p, hsa-miR-513a-3p, hsa-miR-23a-3p, hsa-miR-548w, hsa-miR-502-3p, hsa-miR-23c, hsa-miR-1202, hsa-miR-577, hsa-miR-3200-3p, hsa-miR-613, hsa-miR-3163, hsa-miR-628-3p,
hsa-miR-891b, hsa-miR-4282, hsa-miR-206, hsa-miR-543, hsa-miR-3132, hsa-miR-130a-3p, hsa-miR-1208, hsa-miR-4782-5p, hsa-miR-362-3p, hsa-miR-369-3p, hsa-miR-1915-3p, hsa-miR-218-2-3p, hsa-miR-26a-2-3p, hsa-miR-3143, hsa-miR-1253, hsa-miR-548k, hsa-miR-188-3p, hsa-miR-298, hsa-miR-29b-2-5p, hsa-miR-138-2-3p, hsa-miR-218-1-3p, hsa-miR-219a-5p, hsa-miR-4287, hsa-miR-18a-3p, hsa-miR-625-3p,
hsa-miR-485-3p, hsa-miR-9-3p, hsa-miR-374a-3p, hsa-miR-659-3p, hsa-miR-18b-3p, hsa-miR-325, hsa-miR-204-5p, hsa-miR-508-3p, hsa-miR-195-3p, hsa-miR-219a-2-3p, hsa-miR-323a-3p, hsa-miR-578, hsa-miR-655-3p, hsa-miR-16-2-3p, hsa-miR-500b-5p
